CTD Gene-Disease Associations
Organism: Homo sapiens
Source: Harmonizome
Disease-gene interactions from manually curated literature

Hypochondroplasia: FGFR3
  An osteochondrodysplasia that has_material_basis_in mutation in the FGFR3 gene which affects ossification of cartilage and results_in short limb dwarfism. (Human Disease Ontology, DOID_0080041)
Cornea Plana 2: KERA
Vision, Low: CASP3
Osteopetrosis: FERMT3, CLCN7, TNFSF11
  An osteosclerosis that has_material_basis_in lack of bone resorption which results_in abnormally hard and brittle bones. (Human Disease Ontology, DOID_13533)
Spondyloenchondrodysplasia: ACP5
Spinocerebellar ataxia 13: KCNC3
Arthrogryposis: ERCC6, CHRNG
  Persistent flexure or contracture of a joint. (Dorland, 27th ed) (Experimental Factor Ontology, EFO_0003857)
Brachial Plexus Neuritis: SEPTIN9
Galactorrhea-Hyperprolactinemia: PRL, CYP2D6
Chordoma: TBXT, CHDM
  A notochordal cancer that derives_from cellular remnants of the notochord. (Human Disease Ontology, DOID_3302)
Transposition of the Great Arteries, Dextro-Looped 1: MED13L
RETINITIS PIGMENTOSA 58: ZNF513
Malonic aciduria: MLYCD, ACSF3
Chromosomal Instability: KIF11
  abnormalities of DNA metabolism, DNA repair, cell-cycle governance, or control of apoptosis that increase the probability that whole chromosomes or pieces of chromosomes are gained or lost during cell division, resulting in an imbalance in the number of chromosomes per cell (aneuploidy) and an enhanced rate of loss of heterozygosity (Mammalian Phenotype Ontology, MP_0008866)
Spinocerebellar Ataxia 29: ITPR1
Dyschromatosis Universalis Hereditaria 2: DUH2
Hemophilia B: F9
  An inherited blood coagulation disease that has_material_basis_in Factor IX deficiency, which makes coagulation much more prolonged. The disease is inherited as an X-linked recessive trait. (Human Disease Ontology, DOID_12259)
Leukoencephalopathy With Metaphyseal Chondrodysplasia: LKMCD
Wolf-Hirschhorn Syndrome: NSD2, WHCR, LETM1, MSX1
  OMIM mapping confirmed by DO. [LS]. (Human Disease Ontology, DOID_0050460)
Anorexia Nervosa: HTR2A, BDNF, ANON1
  An eating disorder characterized by refusal to maintain a healthy body weight, and an obsessive fear of gaining weight due to a distorted self image. (Human Disease Ontology, DOID_8689)
Amnesia, Transient Global: FOS
Retinitis Pigmentosa 36: PRCD
Hemoglobinuria, Paroxysmal: PIGA
Paragangliomas 3: SDHC
HID Syndrome: GJB2
Hyperphenylalaninemia, BH4-Deficient, B: GCH1
Synpolydactyly 2: FBLN1
Intrahepatic Cholestasis of Pregnancy: ABCB4, TNF
  Xref MGI. (Human Disease Ontology, DOID_1852)
Hyperostosis: PTH
  A bone remodeling disease that results in an abnormal growth of located_in bone. (Human Disease Ontology, DOID_205)
Chondrodysplasia punctata, brachytelephalangic: ARSL
